Organism: Homo sapiens
Source: Harmonizome dataset DISEASES Text-mining Gene-Disease Association Evidence Scores
Set type: disease
Association: gene-disease associations from automated text-mining of biomedical literature
Measurement: association by text-mining

Genes (37):
- PIP (prolactin induced protein)
- ACSM1 (acyl-CoA synthetase medium chain family member 1)
- ERBB2 (erb-b2 receptor tyrosine kinase 2)
- PGR (progesterone receptor)
- AR (androgen receptor)
- HPGD (15-hydroxyprostaglandin dehydrogenase)
- ESR1 (estrogen receptor 1)
- KRT15 (keratin 15)
- MLPH (melanophilin)
- HMGCS2 (3-hydroxy-3-methylglutaryl-CoA synthase 2)
- KRT7 (keratin 7)
- PTHLH (parathyroid hormone like hormone)
- S100A7 (S100 calcium binding protein A7)
- KRT5 (keratin 5)
- PLIN2 (perilipin 2)
- EGFR (epidermal growth factor receptor)
- TP53 (tumor protein p53)
- FABP7 (fatty acid binding protein 7)
- DCD (dermcidin)
- KRT14 (keratin 14)
- PTH1R (parathyroid hormone 1 receptor)
- S100A9 (S100 calcium binding protein A9)
- KRT8 (keratin 8)
- CD86 (CD86 molecule)
- AKR1C3 (aldo-keto reductase family 1 member C3)
- PRLR (prolactin receptor)
- MUC5B (mucin 5B, oligomeric mucus/gel-forming)
- FUT4 (fucosyltransferase 4)
- ESR2 (estrogen receptor 2)
- KRT20 (keratin 20)
- GATA3 (GATA binding protein 3)
- CDH1 (cadherin 1)
- MUC1 (mucin 1, cell surface associated)
- CD99 (CD99 molecule (Xg blood group))
- PDLIM7 (PDZ and LIM domain 7)
- PTH (parathyroid hormone)
- MIB1 (MIB E3 ubiquitin protein ligase 1)

Gene list: apocrine adenocarcinoma
An apocrine sweat gland cancer that derives_from epithelial cells of glandular origin. (Human Disease Ontology, DOID_4933)
